Gene list: MP:0001306 small lens
Species: Mus musculus
Database: Enrichr library MGI Mammalian Phenotype 2017
Set type: genes associated with a phenotype

Genes (39):
- Apaf1 (apoptotic peptidase activating factor 1)
- Crim1 (cysteine rich transmembrane BMP regulator 1)
- Cryaa (crystallin, alpha A)
- Cryab (crystallin, alpha B)
- Cryba1 (crystallin, beta A1)
- Cryba2 (crystallin, beta A2)
- Crybb2 (crystallin, beta B2)
- Crygc (crystallin, gamma C)
- Crygd (crystallin, gamma D)
- Cryge (crystallin, gamma E)
- Ercc2 (excision repair cross-complementing rodent repair deficiency, complementation group 2)
- Fgf9 (fibroblast growth factor 9)
- Fign (fidgetin)
- Foxc1 (forkhead box C1)
- Foxe3 (forkhead box E3)
- Gas1 (growth arrest specific 1)
- Gja8 (gap junction protein, alpha 8)
- Gje1 (gap junction protein, epsilon 1)
- Hip1 (huntingtin interacting protein 1)
- Hsf4 (heat shock transcription factor 4)
- Lgr4 (leucine-rich repeat-containing G protein-coupled receptor 4)
- Lim2 (lens intrinsic membrane protein 2)
- Meis1 (Meis homeobox 1)
- Mip (major intrinsic protein of lens fiber)
- Msx2 (msh homeobox 2)
- Ncoa6 (nuclear receptor coactivator 6)
- Nectin3 (nectin cell adhesion molecule 3)
- Pax6 (paired box 6)
- Pknox1 (Pbx/knotted 1 homeobox)
- Pou2f1 (POU domain, class 2, transcription factor 1)
- Rax (retina and anterior neural fold homeobox)
- Pxdn (peroxidasin)
- Pygo2 (pygopus 2)
- Rdh10 (retinol dehydrogenase 10 (all-trans))
- Sipa1l3 (signal-induced proliferation-associated 1 like 3)
- Sox1 (SRY (sex determining region Y)-box 1)
- Spns2 (SPNS lysolipid transporter 2, sphingosine-1-phosphate)
- Tfap2a (transcription factor AP-2, alpha)
- Vsx2 (visual system homeobox 2)
